positive regulation of regulated secretory pathway
Mus musculus, Gene Ontology annotations

Any process that activates or increases the frequency, rate or extent of regulated secretory pathway.

Identifier: GO:1903307
Synonyms: up regulation of regulated secretory pathway; up-regulation of regulated secretory pathway; upregulation of regulated secretory pathway
Parent terms: is a positive regulation of exocytosis; is a regulation of regulated secretory pathway
Regulates: positively regulates regulated exocytosis
Child terms with annotated genes: positive regulation of leukocyte degranulation (37); positive regulation of calcium ion-dependent exocytosis (25); positive regulation of synaptic vesicle exocytosis (8)
Aspect: biological process
Evidence codes: IEA electronic annotation; ISO sequence orthology

Genes annotated directly (2):
- Rab15 (RAB15, member RAS oncogene family): involved in, ISO
- Stxbp1 (syntaxin binding protein 1): involved in, IEA

Genes annotated directly: involved in, IEA; ISO (4):
Rab27a Rab3a Rab3d Unc13d

Further genes annotated to more specific terms (65):
- Adora2b (adenosine A2b receptor)
- Adora3 (adenosine A3 receptor)
- Ap1g1 (adaptor protein complex AP-1, gamma 1 subunit)
- Arf1 (ARF GTPase 1)
- Bcl2l1 (BCL2-like 1)
- Cacna1b (calcium channel, voltage-dependent, N type, alpha 1B subunit)
- Cacna1d (calcium channel, voltage-dependent, L type, alpha 1D subunit)
- Cacna1g (calcium channel, voltage-dependent, T type, alpha 1G subunit)
- Cacna1h (calcium channel, voltage-dependent, T type, alpha 1H subunit)
- Cacna1i (calcium channel, voltage-dependent, alpha 1I subunit)
- Cadps (Ca2+-dependent secretion activator)
- Cd160 (CD160 antigen)
- Cd177 (CD177 antigen)
- Cdk5 (cyclin dependent kinase 5)
- Cdk5r2 (cyclin dependent kinase 5, regulatory subunit 2)
- Crhr1 (corticotropin releasing hormone receptor 1)
- Dnm1l (dynamin 1-like)
- Doc2a (double C2, alpha)
- Doc2b (double C2, beta)
- Doc2g (double C2, gamma)
- F2rl1 (F2R like trypsin receptor 1)
- Fcer1a (Fc receptor, IgE, high affinity I, alpha polypeptide)
- Fcer1g (Fc receptor, IgE, high affinity I, gamma polypeptide)
- Fgr (FGR proto-oncogene, Src family tyrosine kinase)
- Gab2 (growth factor receptor bound protein 2-associated protein 2)
- Gata1 (GATA binding protein 1)
- Gata2 (GATA binding protein 2)
- Hyal3 (hyaluronoglucosaminidase 3)
- Ighe (Immunoglobulin heavy constant epsilon)
- Ighm (immunoglobulin heavy constant mu)
- Il13 (interleukin 13)
- Il4 (interleukin 4)
- Il4ra (interleukin 4 receptor, alpha)
- Itgam (integrin alpha M)
- Itgb2 (integrin beta 2)
- Itgb2l (integrin beta 2-like)
- Kcnb1 (potassium voltage gated channel, Shab-related subfamily, member 1)
- Lamp1 (lysosomal-associated membrane protein 1)
- Lypd10 (Ly6/PLAUR domain containing 10)
- Lypd11 (Ly6/PLAUR domain containing 11)
- Ms4a2 (membrane-spanning 4-domains, subfamily A, member 2)
- Nlgn1 (neuroligin 1)
- Pla2g3 (phospholipase A2, group III)
- Pld2 (phospholipase D2)
- Ppp3ca (protein phosphatase 3, catalytic subunit, alpha isoform)
- Ptafr (platelet-activating factor receptor)
- Rph3a (rabphilin 3A)
- Rph3al (rabphilin 3A-like (without C2 domains))
- Scamp5 (secretory carrier membrane protein 5)
- Slc4a8 (solute carrier family 4 (anion exchanger), member 8)
- Snx4 (sorting nexin 4)
- Sphk2 (sphingosine kinase 2)
- Stx1a (syntaxin 1A (brain))
- Stx4a (syntaxin 4A (placental))
- Stxbp2 (syntaxin binding protein 2)
- Syk (spleen tyrosine kinase)
- Syt1 (synaptotagmin I)
- Syt10 (synaptotagmin X)
- Syt4 (synaptotagmin IV)
- Syt7 (synaptotagmin VII)
- Syt9 (synaptotagmin IX)
- Tac1 (tachykinin 1)
- Vamp7 (vesicle-associated membrane protein 7)
- Vamp8 (vesicle-associated membrane protein 8)
- Zp3 (zona pellucida glycoprotein 3)
